microRNA set: NONHSAG028722
Species: Homo sapiens
Database: miEAA, NPInter mature

microRNAs (1):
- hsa-miR-135b-5p
